Organism: Macaca mulatta
Source: Gene Ontology annotations
Aspect: biological process
Evidence codes: IBA biological aspect of ancestor; IEA electronic annotation

Genes annotated directly (2):
- MSMO1 (methylsterol monooxygenase 1): involved in, IBA; IEA
- CH25H (cholesterol 25-hydroxylase): involved in, IBA

Genes annotated directly: involved in, IEA (11):
FDFT1 HMGCR HMGCS1 IDI1 LBR LSS MVD MVK NSDHL PMVK SQLE

GO term: zymosterol biosynthetic process
The chemical reactions and pathways resulting in the formation of zymosterol, (5alpha-cholesta-8,24-dien-3beta-ol).
Identifier: GO:0036197
Synonyms: zymosterol anabolism; zymosterol biosynthesis; zymosterol formation; zymosterol synthesis
Parent terms: is a sterol biosynthetic process; is a zymosterol metabolic process; is a secondary alcohol biosynthetic process
